Abnormal optic chiasm morphology
Homo sapiens, Human Phenotype Ontology gene annotations

A structural abnormality of the optic chiasm.The optic chiasm, located below the hypothalamus, is a partial crossing of the optic nerves.

Identifier: HP:0025163
Synonyms: Abnormality of optic chiasm morphology
Parent terms: is a Abnormal optic nerve morphology
Child terms with annotated genes: Opto-chiasmatic atrophy (2); Hypoplastic optic chiasm (7)

Genes with this phenotype in their diseases (1):
- DYRK1A (dual specificity tyrosine phosphorylation regulated kinase 1A): DYRK1A-related intellectual disability syndrome due to 21q22.13q22.2 microdeletion (ORPHA:268261, occasional)

Further genes annotated to more specific terms (9):
- ALDH1A3 (aldehyde dehydrogenase 1 family member A3)
- DIAPH1 (diaphanous related formin 1)
- LETM1 (leucine zipper and EF-hand containing transmembrane protein 1)
- OPA1 (OPA1 mitochondrial dynamin like GTPase)
- OTX2 (orthodenticle homeobox 2)
- RBSN (rabenosyn, RAB effector)
- TBC1D32 (TBC1 domain family member 32)
- TRAPPC12 (trafficking protein particle complex subunit 12)
- UCHL1 (ubiquitin C-terminal hydrolase L1)
